GO term: phosphatidylglycerol metabolic process
Species: Gallus gallus
Database: Gene Ontology annotations
Description: The chemical reactions and pathways involving phosphatidylglycerols, any of a class of phospholipids in which the phosphatidyl group is esterified to the hydroxyl group of glycerol. They are important constituents of cell membranes.
Identifier: GO:0046471
Synonyms: phosphatidylglycerol metabolism
Parent terms: is a glycerophospholipid metabolic process
Child terms with annotated genes: phosphatidylglycerol biosynthetic process (5); cardiolipin metabolic process (5); phosphatidylglycerol catabolic process (1); phosphatidylglycerol acyl-chain remodeling (1)
Aspect: biological process
Evidence codes: IBA biological aspect of ancestor; IEA electronic annotation

Genes annotated directly (6):
- PLA2G5 (phospholipase A2 group V): involved in, IBA
- A0A8V1A6N8: involved in, IBA; IEA
- PLA2G15 (phospholipase A2 group XV): involved in, IEA
- OC90 (otoconin 90): involved in, IBA
- PLA2G10 (phospholipase A2 group X): involved in, IBA; IEA
- PLA2G10L (phospholipase A2 group X like): involved in, IBA

Further genes annotated to more specific terms (8):
- CRLS1 (cardiolipin synthase 1)
- GPAM (glycerol-3-phosphate acyltransferase, mitochondrial)
- HADHA (hydroxyacyl-CoA dehydrogenase/3-ketoacyl-CoA thiolase/enoyl-CoA hydratase (trifunctional protein), alpha subunit)
- PGS1 (phosphatidylglycerophosphate synthase 1)
- PLA2G4A (phospholipase A2 group IVA)
- PTPMT1 (protein tyrosine phosphatase, mitochondrial 1)
- SERAC1 (serine active site containing 1)
- TAMM41 (TAM41 mitochondrial translocator assembly and maintenance homolog)
